toxocariasis
Rattus norvegicus, Alliance of Genome Resources disease annotations

A parasitic helminthiasis infectious disease that involves zoonotic infection of humans by the larvae of Toxocara canis or Toxocara cati. The larvae invade multiple tissues like liver, heart, lungs, brain, muscle and eyes causing various symptoms including fever, anorexia, weight loss, cough, wheezing, rashes, hepatosplenomegaly, hypereosinophilia and ophthalmologic lesions.

Identifier: DOID:9790
Synonyms: infection by toxascaris; toxocara infection; toxocariases; visceral larva migrans; visceral larva migrans syndrome
Parent terms: is a heart disease; is a liver disease; is a eye disease; is a muscle tissue disease; is a lung disease; is a Ascaridida Infections; is a Larva Migrans; is a Animal Helminthiasis; is a brain disease
Evidence codes: IEA electronic annotation

Associated genes (1):
- Il4 (interleukin 4): marker via orthology, IEA based on IL4 (Hsa)
